microRNA set: negative regulation of neuron death
Species: Homo sapiens
Database: miEAA, miRPathDB GO Biological process mature

microRNAs (31):
hsa-miR-181a-5p, hsa-miR-744-5p, hsa-miR-422a, hsa-miR-143-3p, hsa-miR-34a-3p, hsa-miR-29b-3p, hsa-miR-203a-3p, hsa-miR-214-3p, hsa-miR-29a-3p, hsa-miR-185-5p, hsa-miR-128-3p, hsa-miR-34b-5p, hsa-miR-199a-5p, hsa-miR-200c-3p, hsa-miR-184, hsa-miR-200b-3p, hsa-miR-34a-5p, hsa-miR-125a-5p, hsa-miR-139-5p, hsa-miR-133b, hsa-miR-27a-3p, hsa-miR-128-1-5p, hsa-miR-206, hsa-miR-126-3p, hsa-miR-451a,
hsa-miR-155-5p, hsa-miR-153-3p, hsa-miR-9-5p, hsa-miR-3659, hsa-miR-22-3p, hsa-miR-125b-5p
